# normal cellular pigment accumulation

Organism: Schizosaccharomyces pombe
Source: PomBase single-locus phenotype annotations

A cellular process phenotype observed in the vegetative growth phase of the life cycle in which the occurrence of cellular pigment accumulation is normal (i.e. indistinguishable from wild type).

Genes whose perturbation gives this phenotype (1):
- ade6 (phosphoribosylaminoimidazole carboxylase Ade6): ade6-M210 (amino_acid_mutation, Not assayed or wild type, cell growth assay) PMID:9017391

Identifier: FYPO:0000740
Synonyms: normal cellular pigment accumulation during vegetative growth
Parent terms: is a cellular pigment accumulation phenotype; is a normal cellular process during vegetative growth
